glutathione transport
Arabidopsis thaliana, Gene Ontology annotations

The directed movement of glutathione, the tripeptide glutamylcysteinylglycine, into, out of or within a cell, or between cells, by means of some agent such as a transporter or pore.

Identifier: GO:0034635
Parent terms: is a tripeptide transport; is a modified amino acid transport; is a sulfur compound transport
Child terms with annotated genes: glutathione transmembrane transport (1)
Aspect: biological process
Evidence codes: IBA biological aspect of ancestor; IDA direct assay

Genes annotated directly (3):
- CLT3 (CRT (chloroquine-resistance transporter)-like transporter 3): acts upstream of or within, IDA PMID:20080670 | involved in, IBA
- CLT1 (CRT (chloroquine-resistance transporter)-like transporter 1): acts upstream of or within, IDA PMID:20080670 | involved in, IBA
- CLT2 (CRT (chloroquine-resistance transporter)-like transporter 2): acts upstream of or within, IDA PMID:20080670 | involved in, IBA

Further genes annotated to more specific terms (1):
- GGT2 (gamma-glutamyl transpeptidase 2)
